# methylglyoxal biosynthetic process

Organism: Macaca mulatta
Source: Gene Ontology annotations
Aspect: biological process
Evidence codes: ISS sequence or structural similarity

The chemical reactions and pathways resulting in the formation of methylglyoxal, CH3-CO-CHO, the aldehyde of pyruvic acid.

Genes annotated directly (1):
- TPI1 (triosephosphate isomerase 1): involved in, ISS

Identifier: GO:0019242
Synonyms: methylglyoxal anabolism; methylglyoxal biosynthesis; methylglyoxal formation; methylglyoxal synthesis
Parent terms: is a methylglyoxal metabolic process; is a ketone biosynthetic process; is a aldehyde biosynthetic process
